Organism: Homo sapiens
Source: Harmonizome dataset GO Cellular Component Annotations 2023
Set type: cellular component
Association: gene-cellular component associations from curated gene annotations
Measurement: association by literature curation

Genes (11):
ATP2A1 ATP2A2 ATP2A3 DMTN EHD1 F2R IRAG1 ITPR1 ITPR2 ITPR3 SERPINA5

Gene list: platelet dense tubular network
A network of membrane-bounded compartments found in blood platelets, where they regulate platelet activation by sequestering or releasing calcium. The dense tubular network exists as thin elongated membranes in resting platelets, and undergoes a major ultrastructural change, to a rounded vesicular form, upon addition of thrombin. (Gene Ontology, GO_0031094)
Link: http://amigo.geneontology.org/amigo/term/GO:0031094
